NIROGACESTAT
Homo sapiens, Harmonizome dataset DGIdb Drug Targets 2026

Link: https://dgidb.org/results?searchType=drug&searchTerms=NIROGACESTAT
Set type: drug
Association: protein-drug associations by data aggregation and curation
Measurement: association by data aggregation

Genes (14):
- NOTCH1 (notch receptor 1)
- NOTCH4 (notch receptor 4)
- NOTCH3 (notch receptor 3)
- NOTCH2 (notch receptor 2)
- APC (APC regulator of Wnt signaling pathway)
- NCSTN (nicastrin)
- PSENEN (presenilin enhancer, gamma-secretase subunit)
- PSEN2 (presenilin 2)
- APH1B (aph-1B gamma-secretase subunit)
- GLUL (glutamate-ammonia ligase)
- APH1A (aph-1A gamma-secretase subunit)
- PSEN1 (presenilin 1)
- CTNNB1 (catenin beta 1)
- APP (amyloid beta precursor protein)
